HP_SQUARE_FACE
Homo sapiens, MSigDB 2026.2.Hs, Human Phenotype Ontology

Square face. Facial contours, as viewed from the front, show a broad upper face/cranium and lower face/mandible, creating a square appearance. [PMID:19125436]

Exact source: HP:0000321

Members (16):
- ADAMTSL1 (ADAMTS like 1)
- CHD7 (chromodomain helicase DNA binding protein 7)
- CREBBP (CREB binding lysine acetyltransferase)
- EP300 (EP300 lysine acetyltransferase)
- HIVEP2 (HIVEP zinc finger 2)
- IFT57 (intraflagellar transport 57)
- KDM5B (lysine demethylase 5B)
- KDM6B (lysine demethylase 6B)
- KLHL20 (kelch like family member 20)
- LIFR (LIF receptor subunit alpha)
- MYCN (MYCN proto-oncogene, bHLH transcription factor)
- OSTM1 (osteoclastogenesis associated transmembrane protein 1)
- PUF60 (poly(U) binding splicing factor 60)
- RAI1 (retinoic acid induced 1)
- SETD1B (SET domain containing 1B, histone lysine methyltransferase)
- WAC (WW domain containing adaptor with coiled-coil)
